acute myocarditis
Xenopus laevis, Alliance of Genome Resources disease annotations

Identifier: DOID:3951
Parent terms: is a myocarditis
Evidence codes: IEA electronic annotation

Associated genes (2):
- cd40.L (CD40 molecule, TNF receptor superfamily member 5 L homeolog): marker via orthology, IEA based on CD40 (Hsa)
- cd40.S (CD40 molecule, TNF receptor superfamily member 5 S homeolog): marker via orthology, IEA based on CD40 (Hsa)
